Organism: Homo sapiens
Source: Enrichr library ProteomicsDB 2020
Set type: proteins with high abundance in a cell line or tissue by mass spectrometry
Resource: https://www.proteomicsdb.org/

Genes (264):
AASDHPPT, ABCB1, ABCB6, ACE, ADAT1, ADH5, AHDC1, ALG3, ALKBH8, ALYREF, ANP32E, ARHGAP39, ARHGDIA, ARL6, ARVCF, ASF1A, ATP1A3, ATP6V1E1, BARD1, BCOR, BIRC5, BRAF, BZW2, C6orf120, CACNA2D1,
CADM1, CALU, CASZ1, CBFA2T2, CCND1, CDAN1, CEP44, CERS2, CHGB, CHN1, CISD1, CKB, CKS2, CNIH4, CNTN1, CORO2A, COX6A1, COX7A2, CPNE2, CPNE8, CRELD1, CRMP1, CSNK2A1, CTR9, CYB561,
CYB5A, DCLK1, DDC, DDX39A, DEGS1, DHX9, DIABLO, DLAT, DPYSL2, DUSP12, DYNC1LI1, EEF1B2, EIF4E, EMC9, ENO2, EPC1, EPM2AIP1, ERGIC2, EVI5, F2, FAAP100, FAIM, FARSA, FBXL12, FBXL15,
FBXO11, FBXO30, FBXW11, FCER1G, FECH, FIRRM, FKBP14, FSCN1, FSD1, GAL, GAP43, GDI1, GFPT2, GNAO1, GNG4, GPC6, GPSM1, GRAMD4, GRK3, GTF2IRD1, H4C9, HDAC2, HNRNPA2B1, HNRNPA3, HNRNPDL,
HNRNPH1, HNRNPLL, HSD17B11, HSP90AB4P, IFT57, IGFBP5, INA, IPO13, IRS2, ISOC1, ITGA1, ITGB8, KDELR1, KDM6A, KHDRBS3, KLHL11, KRAS, L1CAM, LARP6, LATS1, LEPROTL1, LIMCH1, LPIN1, LSM5, LYST,
MAGOHB, MAK16, MANSC1, MAOA, MAP1A, MAP1B, MAPT, MCM8, MED21, METAP2, MGAT5, MTMR2, MTNAP1, MTRF1L, MYL6B, MYO1B, MYO5C, NAA40, NAF1, NAP1L5, NAPB, NCAM1, NCAPD3, NDEL1, NDUFA6,
NDUFAB1, NEDD4, NEDD8, NEFL, NEFM, NRCAM, NUDT5, OGDHL, OTUB1, OXA1L, PAM, PANX1, PCGF3, PDLIM3, PDLIM5, PGAM1, PHF12, PHF21A, PLAT, PLCB4, PLD3, PLXNA2, PNMA1, POLI, POM121C,
PPIA, PRCP, PRDX4, PREPL, PSMA7, PTS, R3HCC1, RAB39A, RAB3C, RANGAP1, RBP1, REST, RGL2, ROMO1, RPL30, RPS12, RPS26, RUSC1, SCG2, SEC13, SENP6, SEPTIN2, SERPINC1, SERPINF2, SEZ6L2,
SF3B5, SGTA, SH3PXD2A, SIGMAR1, SIK2, SLC31A1, SLC35B1, SLC7A2, SMYD3, SNX14, SNX3, SORBS1, SREBF2, SRP14, SRP9, SRSF1, STAM, STARD13, STON2, STRA6, SUPT7L, SYNCRIP, SYNPO2, SYT1, TBPL1,
TEAD1, TFPI2, THY1, TMEM120B, TMEM205, TMEM43, TMEM9, TMT1A, TNRC18, TPCN1, TPT1, TRERF1, TTC21B, TTLL12, TUBB2A, TUBB2B, TUBB3, TUBB8, TXN2, UCHL1, UNC13B, UQCRFS1, USP40, UTP25, VANGL2,
VGF, VHL, VPS26B, VPS54, VTN, WASL, XRCC6, YWHAQ, ZBTB2, ZC3HAV1L, ZDHHC17, ZDHHC6, ZMYM1, ZMYM2

Gene set: Neuroblastoma SK-N-BE BTO:0002696 6h P003960-1
